Spodoptera littoralis: curated Gene Ontology annotations
Source: UniProt-GOA
Evidence codes: EXP inferred from experiment; IDA direct assay; IMP mutant phenotype; ISS sequence or structural similarity

extracellular region (cellular component, GO:0005576)
- Q95P48 (PBAN-type neuropeptides): located in, ISS

ATP hydrolysis activity (molecular function, GO:0016887)
- Q11212 (Actin): enables, ISS

acyl-CoA 11-(Z)-desaturase activity (molecular function, GO:0017105)
- Q6US81 (Acyl-CoA Delta(11) desaturase): enables, IMP PMID:15544945

ecdysone oxidase activity (molecular function, GO:0047875)
- Q95NZ0 (Ecdysone oxidase): enables, EXP PMID:11373299

fatty acid metabolic process (biological process, GO:0006631)
- Q6US81: involved in, IDA PMID:15544945

pheromone biosynthetic process (biological process, GO:0042811)
- Q6US81: involved in, IMP PMID:15544945
